Charcot-Marie-Tooth disease axonal type 2N
Rattus norvegicus, Rat Genome Database disease ontology annotations

A Charcot-Marie-Tooth disease type 2 that has material basis in heterozygous mutation in the AARS gene on chromosome 16q21.

Identifier: DOID:0110177
Synonyms: autosomal dominant Charcot-Marie-Tooth disease type 2N; axonal Charcot-Marie-Tooth disease, autosomal dominant, type 2N; axonal Charcot-Marie-Tooth neuropathy, type 2N; CMT2N
Parent terms: is a Charcot-Marie-Tooth disease type 2; is a autosomal dominant disease
Evidence codes: ISO sequence orthology

Genes annotated directly (1):
- Aars1 (alanyl-tRNA synthetase 1): ISO from CTD; ISO from OMIM; ISO from ClinVar PMID:20045102
